rno-miR-9b-3p
Rattus norvegicus, miRDB v6.0

Method: targets predicted by MirTarget, scored from 50 to 100; a score above 80 is most likely real

Predicted targets, score 80 to 90 (34):
Uri1, Zfp608, Cfap68, Tgfbr1, Vdac1, Ndrg1, Mdh1, Eif4enif1, Spire1, Sall3, Ift81, Utp25, Ppp1r3d, Cdh11, Nr3c1, Arl6ip1, Nfyb, Nedd9, Clcn3, Fra10ac1, Lsm14a, Cdkn2aip, Dda1, Peak1, Tut4,
Abhd17b, Pck1, Vamp4, Hbp1, Crim1, Smarca1, Ptprz1, Pnisr, Polr3g

Predicted targets, score 90 to 100 (20):
- Abtb2 (ankyrin repeat and BTB domain containing 2)
- Bcl6 (BCL6, transcription repressor)
- C8h3orf18 (similar to human chromosome 3 open reading frame 18)
- Cenpa (centromere protein A)
- Enah (ENAH, actin regulator)
- Fbxo22 (F-box protein 22)
- Fhl1 (four and a half LIM domains 1)
- Gpc4 (glypican 4)
- Gxylt1 (glucoside xylosyltransferase 1)
- Lysmd1 (LysM domain containing 1)
- Mon2 (MON2 regulator of endosome-to-Golgi trafficking)
- Nkx2-1 (NK2 homeobox 1)
- Nr4a2 (nuclear receptor subfamily 4, group A, member 2)
- Rabgap1 (RAB GTPase activating protein 1)
- Rnf152 (ring finger protein 152)
- Slitrk4 (SLIT and NTRK-like family, member 4)
- Tbpl1 (TATA-box binding protein like 1)
- Vps54 (VPS54 subunit of GARP complex)
- Xrn1 (5'-3' exoribonuclease 1)
- Ythdf1 (YTH N6-methyladenosine RNA binding protein F1)
